# Pulmonary Valve Stenosis

Organism: Homo sapiens
Source: Harmonizome dataset HuGE Navigator Gene-Phenotype Associations
Set type: phenotype
Association: gene-phenotype associations by automated GWAS curation
Measurement: genetic association by text-mining

Genes (10):
- BRAF (B-Raf proto-oncogene, serine/threonine kinase)
- HRAS (HRas proto-oncogene, GTPase)
- JAG1 (jagged canonical Notch ligand 1)
- KRAS (KRas proto-oncogene, GTPase)
- MTHFR (methylenetetrahydrofolate reductase)
- NFATC1 (nuclear factor of activated T cells 1)
- PTPN1 (protein tyrosine phosphatase non-receptor type 1)
- PTPN11 (protein tyrosine phosphatase non-receptor type 11)
- RAF1 (Raf-1 proto-oncogene, serine/threonine kinase)
- SOS1 (SOS Ras/Rac guanine nucleotide exchange factor 1)
